Organism: Homo sapiens
Source: ChEA3, Enrichr query co-occurrence library
Content: the 300 genes that most often appear with the factor in gene lists submitted for enrichment analysis

Co-occurring genes (298):
PXDN, NCOA3, NFIB, LPP, PALLD, DLEC1, DDR2, AHNAK, BHLHE40, EGR1, FAT1, DST, CRIM1, LRIG1, THBS1, CCN1, ZFHX3, NFIA, IGF1R, HHAT, CALD1, FN1, NAV2, MYO10, KLF6,
EGFR, PTPN14, TIMP3, ABCA1, ZFP36L1, CCN2, ARID5B, HOOK2, FNDC3B, AKAP12, AMOTL2, LAMC1, NRP1, CDK6, PBX1, SOX9, FLNB, TCF7L2, YAP1, EPAS1, FOS, PRNP, TPM1, JUN, CTDSP2,
SERPINB8, ENAH, CCND1, PLPP3, TGFBR3, MEIS2, FOSL2, FGFR1, COL4A2, MAP1B, WWTR1, PHLDB2, DDAH1, CD44, SGK1, ZBTB20, FSTL1, ITGA6, CNN3, PARVA, TGFB2, ENC1, RUNX1, FERMT2, CADM1,
ROBO1, NR2F2, COL4A1, SORBS1, AURKB, TNS3, PARD3, CCND2, SLC38A2, PDLIM5, SAMD4A, CELSR1, PDPK1, NELL2, PRKCA, SH3PXD2A, ERRFI1, TNS1, POLR1G, PIK3R1, RAI14, SMAD3, TRAF3, RBMS1, TRPS1,
CDKN1A, DPYSL2, VIM, NEDD4L, SPARC, ATXN1, RND3, DUSP4, VCL, TJP1, SULF2, CAV1, UTRN, CLIC4, NFAT5, SDC4, DUSP6, FBN1, ANXA2, IGFBP5, TRIO, CELF2, RORA, HSPG2, ITGAV,
ACTN1, LMO7, MYH9, KLF4, FOXP1, MBNL2, TINAGL1, MYOF, LIFR, NCOR2, CNTN1, LPAR1, PLOD2, SVIL, TANC1, VCAN, PHLDA1, ZMIZ1, PRSS23, NR3C1, DDIT4, MACF1, ANK3, ALCAM, SEMA3C,
GNG12, CHD6, DUSP12, MYCBP2, IRS2, SASH1, ETS1, BMPR2, LIMCH1, PTP4A3, APBB2, IL6ST, LTBP1, MBNL1, ARHGAP29, MSI2, EPHA2, MYO1B, ABLIM1, FOXO1, VEGFA, NFIX, NOTCH2, APP, ATP1B1,
WNK1, IRS1, IQGAP1, MYC, RBMS3, EPS8, RREB1, PCDHB16, CREB3L2, PLXNA2, ID3, FOXO3, NUAK1, LAMB1, SRGAP1, GLIS3, SERPINE1, EFNA5, PLK2, PTPRG, PMEPA1, SOX4, RBFOX2, ITGB1, GLI3,
SEMA5A, TXNIP, COL1A1, FRMD6, MYLK, SLC2A1, NAV1, PITRM1, KIAA1217, MAP4K4, MLF2, SPTBN1, ITM2C, BACH2, ATP2B4, HOOK1, EMP1, PTPRK, IGFBP3, CAPN2, COL5A1, MICAL2, DNPEP, ASAP1, TIMP2,
SERPINH1, COL12A1, GJA1, PRKCSH, PLPPR3, RHOBTB3, GATD3, ATF3, PDE4D, KITLG, ITGB8, ZEB2, CD9, HEG1, FGFR2, CDH2, JAG1, ID1, EFNB2, SYNE1, NID1, ADAMTS1, AKAP13, ANTXR1, NDRG1,
ZEB1, TRIM2, FMNL2, EPHA4, SMIM29, TNC, PFKFB3, ZNF462, ADGRL2, PTPRF, SOX5, STAT3, BTG2, SMAD7, AXL, LIMA1, GSN, FHL2, SORBS2, SOX6, SERPINE2, IER3, CCDC80, DPYSL3, ANXA1,
CNKSR3, BBX, ITGB5, EFNA2, CDC42BPA, AUTS2, JARID2, CHD7, MELTF, TGFBR2, TGFBI, EMP2, CACNA2D1, MITF, MGLL, HIF1A, PPFIBP1, GADD45A, AMOTL1, NRIP1, SLC7A11, ARHGAP42, AFAP1

Transcription factor: TEAD1 (TEA domain transcription factor 1)
